fatty acid binding
Canis lupus familiaris, Gene Ontology annotations

Binding to a fatty acid, an aliphatic monocarboxylic acids liberated from naturally occurring fats and oils by hydrolysis.

Identifier: GO:0005504
Parent terms: is a lipid binding; is a monocarboxylic acid binding
Child terms with annotated genes: lipoic acid binding (1); long-chain fatty acid binding (7); leptomycin B binding (1)
Aspect: molecular function
Evidence codes: IBA biological aspect of ancestor; IEA electronic annotation; ISS sequence or structural similarity

Genes annotated directly (2):
- ACOX3 (acyl-CoA oxidase 3, pristanoyl): enables, IEA; IBA
- ALB (albumin): enables, ISS

Genes annotated directly: enables, IBA (8):
A0A8I3PQY0 A0A8I3Q020 A0A8I3RXJ7 CRABP1 FABP4 LOC100686507 RBP1 RBP7

Genes annotated directly: enables, IEA (5):
PTGDS, HNF4A, ACOX1, ACOXL, SCP2

Genes annotated directly: enables, IBA; IEA (5):
- ACOX2 (acyl-CoA oxidase 2)
- APOC1 (apolipoprotein C1)
- FABP1 (fatty acid binding protein 1)
- FFAR4 (free fatty acid receptor 4)
- LOC487015 (myelin P2 protein)

Further genes annotated to more specific terms (8):
- FABP2 (fatty acid binding protein 2)
- FABP9 (fatty acid binding protein 9)
- UCP1 (uncoupling protein 1)
- ID3 (inhibitor of DNA binding 3)
- PRR7 (proline rich 7, synaptic)
- PPARD (peroxisome proliferator activated receptor delta)
- DBT (dihydrolipoamide branched chain transacylase E2)
- ALOX5AP (arachidonate 5-lipoxygenase activating protein)
